microRNA set: Bmp4
Species: Mus musculus
Database: miEAA, miRTarBase mature

microRNAs (3):
mmu-miR-106b-5p mmu-miR-17-5p mmu-miR-20a-5p
